Organism: Homo sapiens
Source: TFLink, small- and large-scale evidence (part 4 of 4)

Targets, continued:
SIGLEC10, NLRC5, CLEC11A, CWC22, TSPAN1, PIGC, POLR3GL, ATOH1, PIK3CG, MTFR1, TRIM47, ACYP2, ID4, ING5, CEBPG, TMEM65, FGFR2, RNF166, ORAI2, IFT81, MAN2C1, RELN, BNIP2, DNAJC16, SERPINB5,
BTBD19, ABAT, GRHL1, KRTAP5-10, WDR6, ZBTB6, SLC12A5, TRIM62, IL2RG, UTP14A, SLF1, ATP6V1E1, TNRC6A, EFCAB6, NPHP3, FBXW4, HTR1B, NSMCE1, MAPK13, POLA1, LGALS12, WARS1, SPTAN1, CDPF1, MAP1LC3B,
DRC2, MTBP, CLEC16A, ZBTB7A, NOL3, DCAF13, ATF7IP, SEPTIN8, KICS2, LMO3, ZBTB18, GLRX2, ECHDC2, ZNF169, MSANTD2, SGK3, TRIM56, MARCKSL1, QNG1, KIF13A, FAM53C, TMIE, CC2D2B, SHISA4, DPY19L2,
CD248, PAX9, KNDC1, DCTN1, PTPN1, UNC50, TRMT61B, ANGPTL1, C11orf86, BEX4, SDHAF4, DYNC1LI1, LZIC, FAM120C, ACSM5, FBXL18, GDF5, MAP1LC3A, ROBO4, TAS2R4, ZC3HC1, KCNA3, HADH, HSD17B14, KCNA2,
GALC, LSM11, ITGA5, TEX9, SLC25A3, SLC38A8, PLOD3, SOBP, HDAC9, MRPL41, MRPL1, CDC37, TMEM229A, RYBP, ZNF695, MTARC2, CDH26, DRAP1, BTK, THOC5, GATAD2A, MAGEF1, PROK2, PDK3, NSMF,
LHFPL6, XXYLT1, BICDL1, C6orf52, DUSP22, EMC9, HEBP2, SMS, UPP1, NDUFB5, ELAVL3, SNRNP40, THAP5, PKN2, DNAJC17, SCN5A, VLDLR, TMEM126B, RALB, CDK5R2, VAPA, SNAI1, COPB1, PYGB, TLR10,
MID1IP1, CAMK1D, ZNF333, MATR3, MAP4, BLM, DHX8, TFRC, EIF2S3, MARK4, USP14, JUNB, MARCHF6, DSE, HOXD3, UST, GIPR, RPL35A, RPS4X, RFESD, LRRC4C, CHCHD4, KBTBD6, MAPRE3, CRPPA,
FRMPD1, ZNF138, MAPK10, MRPL16, UBE2G1, SLAIN1, ACOT6, ROCK1, ZC3H14, MINPP1, AAR2, GMFG, ACTN1, SLC9A9, IL12RB1, TRAV22, CRKL, ZNF699, HEATR5A, TCEA2, EIF4A2, SLC43A1, TMEM37, CCDC112, ZNF565,
CAV1, ABCC5, SELENOO, GJD2, SRSF7, MARCKS, CXCL1, THSD4, NHSL1, PIANP, CLCC1, GRIP1, COX5B, UCHL1, KIF17, KAT6A, MELTF, TSSK6, GALR2, GJC1, AIF1L, GFOD1, SAMD3, KCNT2, MSH2,
ATP11A, ISCA2, IRX5, RPS10, EPS8, ZNF737, GATAD2B, RACK1, LTB4R, ISM2, TNFSF10, PACSIN2, ZNF610, MAP3K20, KRT10-AS1, PRMT5, CENPH, SLC2A8, TRAPPC14, WDR55, CGGBP1, FCHSD2, RBM42, CCDC71L, PRDM10,
ATL1, IFIH1, CABP1, DHX15, NUS1, RAD51AP1, ASH1L, WDR1, RRAGB, CXCL10, MGLL, JPH1, SNX3, SSBP2, LRRC23, NDUFB8, MON1A, ZDHHC16, RFLNA, PELO, MDN1, LNX1, DNAAF19, PLEKHG7, HSD17B4,
POMT2, SSRP1, CFAP20DC, RNF207, CEP55, BDKRB2, ULBP3, S100A10, POLE2, BIRC6, NAA35, RBM15, NOL11, NXNL2, CCDC6, RNF216, TFF1, CAND1, RPL36A-HNRNPH2, STIM1, LRRN2, AK3, PTDSS1, NATD1, C1orf53,
LSR, SRP54, MSL3, RSPH6A, IL17RD, DNA2, PIP5K1A, TXLNA, TET3, GLIPR2, ZFP36L1, RERE, RPE, ARID3B, NRL, STK16, CD151, ZNF628, ZDHHC5, MYBL1, H2BC9, SESN1, NRDC, PPP6R1, ACOD1,
MARS2, BMP6, EHD2, GATC, RPF2, DTX1, PIGO, FAM120AOS, OSGEP, PREX1, CKAP2L, DIDO1, PDLIM5, XDH, OCSTAMP, HUWE1, IRF2BPL, EXOSC1, RABL2A, EN1, PPAT, DMGDH, DHDDS, TIGD4, GCC2,
WRN, RBMS2, PCGF5, HS3ST3B1, XKR8, CAPZB, SLC27A1, LRG1, PRDM15, NMUR1, TRAPPC10, GSN, CCNE2, TRPC4, ARHGAP4, ULK1, LMO4, WDR12, GPX7, IL38, DBP, KPNB1, TPT1, BDKRB1, NCBP2,
TAOK1, DMWD, FAM221B, L3MBTL4, FBXO46, KMT2A, ARL6, TRIM16L, HOXC6, PLD5, S100A2, CENPK, TMEM205, ZBED2, HNRNPA3, SLC38A12, ELP4, COQ6, SOX15, PROKR1, ANKFN1, RASSF2, HHIP, CLPS, GARIN2,
NDUFAF3, KIFC3, GRPR, ALG11, COL4A2, PPP4C, CAMK2N1, PPP1R13L, SLC9A7, KLHL35, IFNA2, EXTL1, TUBA1A, WBP1, PREP, H2AC20, TRDJ1, MMP16, KIF6, FICD, NDUFA11, BARX2, U2SURP, TMEM175, CA13,
POM121C, RAD54B, FBXO31, SUZ12, BRSK1, PCDHGA2, UBL4A, KHSRP, MEIS1, HOXD8, RBM17, YLPM1, WIPF3, ZFAND3, ACE, FLYWCH1, RNF152, MAU2, RAD18, ABCC2, ZFHX2, ST8SIA3, MTMR12, MYZAP, IGSF11,
BPGM, HCAR1, REEP6, TMEM39B, SLC4A4, C1QL4, GTF3C1, LIN9, UBC, ITGAL, RIPOR1, RSAD1, TGOLN2, SUMF2, SP140, ANKRD36, TNC, FEN1, EPRS1, SEPTIN10, CEP112, KCNMA1, E2F8, RFC4, TRA2B,
TRPV4, LRRC49, THAP4, SGPL1, RASSF1, FOXP1, NODAL, TM9SF3, MAP3K7CL, AIDA, COMMD6, ALG9, PSMB6, RBM11, UBXN1, SETD1A, FZD8, PSIP1, BEND3, ARPIN, MRPS15, NECTIN1, NDUFC2-KCTD14, TBCC, ANKRD36B,
CFAP96, SNAPIN, ANKRD24, SH3TC2, SLC26A6, ADAMTS6, ST8SIA5, IL24, NUDT16L1, RELA, TM2D1, CYP2R1, FLT1, VEGFC, WDR45B, FECH, CLCN4, NID1, OGN, RPL3, XTBD1, TMEM59L, AARS2, PCDHB11, GTF2E1,
CCDC92, BLZF1, TMSB4X, SLC25A42, STK32B, ZBTB35, CENPW, PARD6G, TFB1M, RPRD1A, PENK, SPINT1, KSR2, FOXP2, LPAR1, TARBP1, FAM161A, TBCE, CNKSR1, RNASEH2A, CYTH3, HAPSTR1, BSPRY, NISCH, CYP2S1,
C9, SLC7A7, ZNF43, PRRG2, ADCY6, BACE1, ALDH18A1, SGSH, MSRB1, WDR77, AOPEP, COL6A1, PHF13, ZNF410, SLC8A3, CEMIP, ZNF576, C8orf76, ATAD2B, CD38, FGF16, TUT7, MEAK7, DCSTAMP, HOXA1,
ERI2, CSF2, VTCN1, ABHD1, GBP3, ZNF736, TOB2, ANKRD17, ISY1, NKX3-1, ANTXR2, CRACR2B, POU3F1, LGALS3, HNRNPA2B1, CXCR1, MAP2K7, H2BC18, MPHOSPH6, SNRPA, SRCAP, RSU1, KITLG, KRI1, CLNS1A,
HSPA5, IGF2BP3, MCFD2, MOSMO, BAG4, USP47, USP12, TGFA, DPH5, C8G, DNAH9, DCLRE1A, ABTB2, TSC22D4, CLEC19A, DNPH1, CARD10, C1orf54, H2AC25, SMC1A, EFR3A, GSAP, NVL, PRDX1, AIFM2,
PRRT3, SYT7, TPSAB1, ARL11, BZW1, MT1X, SLC31A1, C21orf91, NIPA2, ZNF518A, PDIA3, SCCPDH, ZW10, MAIP1, TCEAL8, RTL8C, SPATA33, BOLL, DPCD, PGD, ERMAP, MED4, FAT2, FBXL16, EXOSC10,
SLC39A11, MGAT5, VDAC1, CBLB, ARSI, TBX2, SKIDA1, BICD2, PUS7, PKM, CDK5R1, DCLK1, ARL13B, INVS, POLG, THBS4, NUP188, NOS1AP, FSBP, SLC71A3P, VEGFB, WDR54, ERLIN2, ATG2B, TMCO4,
SHPK, GNA11, NRAS, HLX, SPRR3, ZNF488, IRF2BP2, ZFAND2A, PCBD2, KLHDC2, SMNDC1, NXPE2, GIMAP7, POC1B, B4GALT6, CWC27, AP4S1, ALKBH6, DBI, PEDS1-UBE2V1, DNAJC12, SLC46A3, PRR14, MTHFD2, ANKS4B,
GRM2, DDAH1, SLC23A3, CFAP92, STAG3, MAPK8IP1, PLA2G1B, FBXW11, PLPP4, YEATS2, ABCA9, GYS2, KCNIP3, SIPA1L1, HAX1, LRR1, BCOR, PET100, PEF1, ALLC, LCP1, LIX1, NDUFS1, CTTNBP2, ADGRG3,
RASSF8, HES7, PLA2G15, EPHA6, FBXO41, H2BC4, SNX19, SMARCAL1, VXN, LRRC74B, SNX22, TRAF3IP2, C15orf62, DNAH11, ATP8B3, MGRN1, TAS1R3, VENTX, ZGPAT, APC2, BPTF, LGMN, NOP9, SLITRK6, CD180,
SRM, PGRMC1, SEMA6C, RBMXL2, NDST2, PKIG, PLEKHD1, SULF2, ZNF514, SMARCC1, MTHFSD, TMPPE, ATG2A, PALD1, RGL3, FGD3, DUSP13B, RNF34, PURB, TMEM167A, STK11, IMMP1L, NINL, SLC3A2, SUN2,
TRAPPC9, ZSCAN22, PRR12, SMURF1, WDR31, AGBL3, NPSR1, MAML2, TRIM58, DCLRE1C, H1-0, IL15, HSP90AA1, CNBP, APBB1IP, SLC30A1, RAB10, CCNE1, ZFR, FAAH2, UBE2E2, CREM, CITED4, ZDHHC2, SEPTIN11,
TRMT1L, TIGD6, METTL23, SREBF1, JMJD6, PIGS, VTI1B, ELAC2, ABHD17C, SLTM, SLC35G6, SIGLECL1, TMED8, SOWAHC, AZI2, DAPK3, MAEA, NKX3-2, ALAS1, C6orf141, OGFOD3, HERC3, INO80, FASTKD3, LSM14B,
CHAMP1, SUPT5H, MTCH2, ORC5, RTN2, POLR2J, TGM2, IGLV1-51, RPL10A, LRRC46, LAMTOR3, SLC12A6, IMPACT, RPS27A, KANSL2, GEMIN7, ZDHHC17, LOXHD1, NTNG2, CRELD1, FAM78B, PDK4, PCDHB15, XKR7, ZCCHC18,
B3GAT1, CXXC1, FCHSD1, CCDC86, BROX, ZNF213, H1-2, ARL2BP, MAPKAPK5, CEBPZOS, LRRC26, TTC19, TEKT2, SLC25A51, ATM, CCDC30, MEPE, DNAJC30, SPINK2, NEURL1, PRR14L, WTIP, KCNJ9, ZNF620, RNF227,
RIF1, MCOLN3, RPL39L, CATSPERD, SUFU, FOS, ZC3H10, DLST, GDPD5, ARHGEF16, BAMBI, IFT74, C18orf54, VWCE, RNASEK-C17orf49, STRBP, RPS27, NUP98, CARINH, BCL2A1, IDH3B, TMBIM1, NIPBL, PIF1, UBASH3B,
DNAJC22, TMEM115, NFYC, USP1, UNC45A, PRRC2B, PYROXD2, CHKA, GTF2A2, SHF, TXNDC17, LGALS1, RBM23, KLF15, WDR83, LEMD3, QRICH1, METTL26, GDPD1, TTF2, ARRDC3, ZNF280D, HS3ST3A1, ATG13, MRI1,
DIRAS2, SNX2, CUX2, IP6K2, PDCD11, SUB1, PPFIA1, CTXN2, C15orf61, HESX1, ACVR1, ATF4, LATS2, PHF20, ZEB2, RFNG, MDP1, KY, AOC3, NIBAN2, RRAS, SLC6A16, MLH3, OS9, IFI30,
ZNF3, RASA1, RNF122, SERTAD1, RNASE11, STAT5A, LIPH, ALPK1, EPPK1, SDR42E1, TM2D2, APAF1, CYP46A1, PRRC2C, SNCB, MST1, VGLL2, UPK1A, HTR1D, RAD9A, DLG4, TBC1D1, STXBP5L, DEPTOR, ASAP2,
HS6ST1, PTTG1IP, MEGF6, ZNF319, INCENP, JAK1, CLDN12, ITGB5, EXOC7, APPL1, VMA12, CARD18, ALDH3B2, IL6ST, ADAM19, GPR146, RPUSD1, CYSLTR1, CCL2, ZNF471, ZNF764, KHK, SCIMP, EFCAB12, BCL6B,
MICALL2, YIPF1, ZNF888, TMX3, RNF13, ALG3, NR2C2AP, CABP7, CXorf65, GABRQ, KCNQ4, C9orf72, YTHDF1, FAM149A, PGBD5, IL2, SLC38A1, ADHFE1, CRTAP, LARP1B, FZD10, GNB3, CENPM, EIF5B, NCKAP5,
EXT1, SLC9A5, WDR75, GLTPD2, TMEM67, HSP90B1, MICOS13, KCTD4, NEURL3, CBX8, MRPL27, CTDSPL2, EBPL, XBP1, ELOC, PRKAB2, GALNT3, FAM110C, TMEM53, FRAT2, TNPO3, DLL3, ZBED11, PHB2, TMEM177,
METTL3, SIPA1L2, RIMS1, PHIP, CITED1, LSM4, PDE4A, MCEMP1, ANKRD29, C17orf100, ZFP91-CNTF, USP27X, FBXO32, MTRFR, SLC29A1, HEATR6, DNAJC2, ZFTA, PITPNM1, HMGA1, TMCO6, COMTD1, DTYMK, CSTPP1, TUBB6,
XPO4, CLASP1, PLEKHA8, DUSP18, OXNAD1, UQCC4, CARD8, SP4, CHCHD7, CASR, PTGR2, MMP8, JMJD4, PTGIR, ACTR3, PARP9, TMEM221, TPBG, IGLV4-69, SYN1, CYB561D2, SLC16A8, RBPJL, PWWP2B, NTMT2,
GPX1, PBLD, WDR93, NIPSNAP2, PLD2, OSMR, PCP4, SDHC, SERPINI1, IDI1, TRPM4, MRPS12, CAB39, CYREN, AKR1D1, PLA2G4C, MICU2, MEGF10, IKZF3, CPT1C, TRIM54, TWIST2, KCNA4, DHX35, CLMB,
NUCLEOLIN, ZP3, ASCL2, TEAD2, TBK1, CASZ1, WDR25, DPF1, AJM1, B4GAT1, RADIL, CDKN2D, LYRM9, PRXL2C, CAD, RPLP2, SLC66A1LP, PHF12, KIF16B, MZT2A, RBM38, DYNC1I2, ALDH3A2, SCGB1D2, PEX11G,
MTOR, UBALD2, OOEP, TELO2, DNAJC27, CHPT1, SNAPC3, TFB2M, ANKRD52, PIWIL4, APBA1, RDH14, GAMT, SRP19, LSMEM1, SLC22A17, SNRK, SURF2, LLGL2, BSCL2, LIMA1, WDR47, PPP1R13B, MIB1, CEP295,
HSPB3, HENMT1, PIP4P2, EBF1, ZMYND8, TIMM23B, ABCB6, GPLD1, EPHX1, AK2, MAGI3, DNTT, PRSS51, FBXL13, PCED1B, SEC31A, TCIM, ERFE, ABCF3, C19orf44, PARL, SCML4, BTN3A3, RPL34, IGLV3-21,
POLRMT, FAM111A, MED24, INTS11, TRAF1, TLCD4, LMTK3, RIT1, MTO1, OSTC, EMP3, KLHL20, WDR43, ZNF107, HOXA9, PLAAT1, NOL8, ABCB4, ERMN, RITA1, SH2D3C, CD63, MYBPC2, EP300, CCDC110,
MLIP, PHKB, PA2G4, HCST, ADAMTS7, PPP1R35, GALNT4, H2AC12, RGS19, GMPS, NCAPG, NOP16, VPS9D1, ERCC6L2, TOLLIP, E2F7, SULT1A1, FKBP7, MYLIP, CHMP2A, NIPSNAP3B, RRP8, CEP250, TPH2, NEURL2,
MSTO1, ZNF416, LAS1L, GMEB1, CIART, SEC24A, SETMAR, AJUBA, TMEM117, FSTL1, RPS6KA1, LMBRD1, PPP1R12B, HEYL, ABHD4, CDC5L, LRRIQ3, UBR5, COMMD8, BLCAP, SND1, B3GNT3, ERCC6, BIVM-ERCC5, MYT1L,
ZC3HAV1, RGS9, PMM1, DPF3, RFX2, HCN1, REXO1, BTBD6, LAD1, ALKBH4, BRPF3, UQCC5, HPS4, DNAJC15, BBS4, LPCAT4, SERINC1, GSTM2, YY1, SLC35G1, PHF3, SEMA4A, MTR, TSPAN31, SUPT20H,
CFAP54, CETN2, SOD1, UQCRHL, CHRND, GVQW3, PILRA, LCMT2, CCDC82, PUS3, KRR1, CTIF, TRAJ12, ABHD3, NEIL3, LRP4, SDHAF2, SH2D7, QPCTL, FAM89A, CRIP3, SRSF3, FOXO3, ATP2B4, PCNP,
RANGRF, MAD1L1, NTM, TRAV5, BCS1L, HDAC4, CHD2, SNTG2, FCN2, CFAP298-TCP10L, IQCK, DCC, UBR4, CD24, GULP1, MAGED1, TMEM161B, FNTB, ZNF8, ASAP1, ZNF837, TMEM242, NUDT7, MAP3K3, FERRY3,
TTC39B, TRAPPC2, ACRBP, ATP6V1G1, FTL, MCOLN2, APOE, ATMIN, MBNL3, UBXN7, RGMB, KRTAP4-2, MAST1, JARID2, RBM15B, PPIF, TSC22D2, ACHE, TUB, KDM5A, DENND10, FOXL1, LAX1, RHOG, AREL1,
ACAT1, E2F1, KDM2B, FOXM1, EXPH5, PUS1, CDKN1A, TMEM234, TFF3, FAP, PGM2, ZNF362, CCL27, PAFAH1B1, ATP8B4, TMEM182, BLOC1S5-TXNDC5, MYO9A, AEN, MAP2, SNRPB, SCAMP2, CMIP, CSTA, ZFYVE26,
GADD45B, ASB13, SMAD6, CBR1, RIMS2, DHX32, ST6GALNAC3, CANX, CLTB, RTF2, SEMA3G, ANXA5, DARS2, GRB2, MCF2L, MORN4, HIRA, MT1F, ALDH1B1, BIRC7, METAP1D, ZC3H7B, VAV1, PLCL2, HPCAL1,
IRF2, EOLA1, ABCD2, POLE3, ZNF766, ISM1, HNMT, NDUFA7, HES4, CMAS, MS4A1, GTPBP8, TAB1, MESD, PPIA, GPR27, ARPC5, PIK3C3, RHOBTB2, ZNF804A, THBS3, SSR3, ACKR4, EDDM13, BTF3L4,
PCSK1, TRAF4, RAB11FIP1, PTK7, CYB5R5, MNS1, PHKG1, CHP2, SNX31, RAD52, PUM3, PUSL1, FJX1, NALCN, HAUS2, PLK2, KIF21B, ILF3, ITGA2, SARS2, POU3F2, RABGGTB, CMTM7, ZNF334, IGFL3,
HOXB2, ELMO2, ZNF613, STARD3, G6PC3, PIGP, CHN1, APEX2, PTGES3L, MRPL47, GPR160, PTPRF, EPC2, ZBTB48, KIF3C, ZNF513, MSRA, NOL4, ANKIB1, SMOC2, FOXJ1, SEMA6A, CLDN5, PPHLN1, TMCC1,
PDK2, CLASP2, ARFGEF2, CC2D1B, ZNF500, FAR2, SF3A1, GIMAP1-GIMAP5, TTLL9, IREB2, IGFL4, CUL5, SRD5A1, SLAMF9, PDZK1, PCBP1, MDGA2, FGD2, SNX5, AR, NFIA, USP16, UBE2J1, SMIM15, HGD,
ELOVL2, RPS15A, TNFRSF10B, KCNMB4, MIGA2, SLC1A1, MDH2, INTS14, RCHY1, FAM234A, IBA57, WNT6, PROSER1, ENDOV, ITGBL1, MTRF1L, EFNB1, PNPLA3, USP13, GAL3ST1, SYNJ2BP-COX16, AHSA1, ENGASE, ZCCHC7, F3,
SETD4, ZNF506, LARP7, NRG2, ZNF518B, ILRUN, GBE1, MACC1, RAPGEF2, MRPL14, ZNF771, RPL17-C18orf32, SRP14, EPG5, HSP90AB1, TMEM161A, B4GALT1, SRPRB, ISYNA1, TBC1D15, C19orf73, GBP4, VAPB, PIERCE2, GXYLT1,
UNC80, TUBG2, APOLD1, TMEM97, C22orf15, YRDC, NEUROD4, MMADHC, ZNF219, BCL2L2, IKZF2, AP4E1, UBQLN2, DUSP10, GLT8D2, NR2E3, CROCC2, PRKDC, ZFYVE21, CHD8, RETNLB, SH2D5, ARFRP1, HEXIM2, TLE4,
TMEM174, SHISAL1, SPP1, ZC3H6, MRPS34, C2orf81, MARCHF5, TBC1D14, SPPL3, ERBB4, ARSJ, EIF4E3, LRRC3C, NDUFA12, WIPF2, CCNJ, COPA, ETV6, SLC9A2, NDUFAF5, IRX1, USF1, B3GNT2, PTPRG, CD276,
TEX53, AFG2B, GNGT2, POLR3F, SENP5, MORC4, UBE2S, DDX18, TPR, LRRFIP2, SHISA3, GPATCH8, H2AC21, TOMM7, PCGF6, PLA2G4F, SPATA6L, STK10, MRPS6, HMCN1, MYSM1, NT5C1A, SF3B6, SNRPC, CEP152,
FN3KRP, MOGAT1, KIAA0753, DCBLD2, IL2RA, PPP3CC, CSMD3, ZNF318, SPRYD4, TNNI2, ZNF697, NEXN, COQ10B, ZNF45, URM1, ESPN, SETBP1, TLE3, F2R, RAMP1, ARHGEF40, GCNT3, RSRP1, CHI3L2, RBL2,
NRBP2, PTRHD1, VAV2, FAM151B, CTDNEP1, ZNF324, DOT1L, SOS2, PROCR, MTX1, GATAD1, INSIG1, SCAF1, TRIM33, HECTD3, ABCG1, ARL14EPL, AP1S1, LRRC8A, EFTUD2, TMTC4, DONSON, CD300LG, LSP1, CRIPTO,
LPCAT2, NUPR1, MPEG1, RUNX1T1, ZFPL1, SEC14L2, AQP7, RAB34, CR2, FAM185A, TAF6, REV1, ARSA, IGF2BP2, ZYG11B, SCNM1, RBAK, ADORA1, ROS1, FAM171A2, MFF, ZCCHC12, WWOX, ZNF124, TBXAS1,
ST8SIA6, IL33, ZNF32, VPREB1, TMEM106B, SPAG5, ZAR1L, TAF9B, APOA5, CPXCR1, ERFL, PIM1, CD22, PPP1R3C, CASP6, ACER2, ADAP2, INTS4, PSKH1, ZNF177, NAA30, GSTCD, PRR29, RBM46, MRPS25,
RNF138, SPMAP2L, PPP2R1A, OAF, ZBTB39, ARAP3, BAG5, ZSCAN10, NCSTN, DHX34, ZDHHC12, YARS1, ACTL10, ZKSCAN4, GTF2H1, EXOC1, WWC2, ZSCAN26, ADRB1, ZNF507, UBE4A, ZDHHC14, STX16, RBM25, PHOSPHO2,
CCDC77, LIMK2, CDC20, STEAP1, ZRANB2, MAJIN, PSMD7, PRPF39, BTG4, CLECL1, C8orf44, MND1, ZNF879, ATAD3B, PRKD1, GOLT1B, BTN2A2, NAXD, MCAM, TMEM80, AMHR2, RASSF5, FBXL14, NFKB2, TOP3B,
DNAAF5, CXCR5, GALNT2, SYNGR4, NHSL3, DNAJB2, ITGA6, PLAAT5, TBX18, SPCS2, ANKRD16, BHLHE41, SVBP, ZNF322, BLTP3A, OGFOD1, CRELD2, TENT4B, CRYAB, ATP1A4, MANSC1, IRF2BP1, NSUN5, FAF1, ATG3,
CCDC43, INO80D, DDX42, SH3BGRL3, ARL4A, FOXN4, ENPP1, MRPL17, ZWINT, INTS5, SYS1-DBNDD2, OTOG, GMDS, PDXP, VPS13C, MYO5B, RNF128, PDPK1, RAD51AP2, SSU72, CNDP2, NFKBIZ, SHISA5, ADISSP, VASP,
CYB561A3, KIF14, NRK, BCAT1, ERV3-1, ANKRD23, BTC, RPS28, CORO6, CCDC159, SLC7A10, IRAK4, CD320, CDCA4, COX6B1, UBE2H, KRTAP10-3, MYCBPAP, ARL8A, FASTKD5, FAM76A, ACOX3, NAT10, UBE4B, YBEY,
KARS1, AVPR1A, TYW5, SIRT1, HNRNPD, RAF1, STOX2, LOC730098, ZNF526, ZFYVE16, FOLH1, BMPR2, CWF19L1, STK17B, VAMP1, TNFSF11, RHOQ, MIPEP, KCND2, TJP2, FLACC1, UBXN4, CAMTA1, ZNF821, GIT2,
PPFIA3, DAPL1, ATP2A2, ZNF774, N4BP2L1, LIN7B, CEL, NBEA, MFN2, ASCC1, ENTPD6, P3H3, RPL19, SMIM38, CMTM4, NUDT22, PTPN21, BIVM, CACNA1S, IMPDH1, ABHD17A, PMPCA, RILPL1, SLC25A4, SH3GLB1,
LMBR1, CDKN2C, AWAT2, RPS4Y1, BCAS1, RNASEH2C, EBI3, SLC25A10, SHISA8, IGLL5, CD59, ACYP1, SLC37A1, MTURN, KLRG2, CCDC88A, CCT6B, DIPK1B, PHAF1, PFAS, TCF7L1, TMC7, CD46, TMIGD3, FBLN7,
ODAD4, APELA, LRRC3, SPRY4, MYL4, CCDC191, FAM218A, FRAT1, RNF135, KCTD5, FDPS, CIAPIN1, TMC8, EXOC3, DNMT3A, NSMAF, GRB14, IGFBP3, FAM156A, ASB1, EBF3, BBLN, ARL6IP1, BDNF, TRIM2,
RELCH, ZNF474, DIS3L2, APPBP2, FGF7, VWA5B2, MED19, ERRFI1, PRMT7, SCN2A, ZIK1, ANKRD13B, TUBA4A, FIBCD1, ZNF26, RABAC1, LNX2, NCR2, TNFRSF11A, NFXL1, DSN1, WAPL, TBC1D19, P4HB, ATP6AP1,
KYNU, CAP1, SPATA31E1, MRRF, TALDO1, MED12L, PTTG1, PRKAR1A, BARHL2, ZNRF2, NPR1, EML5, CFH, SLC25A16, CTR9, GNG4, PGAP1, SHFL, ZNF674, RBP5, CBX5, COQ2, CYP2U1, ZNF317, HNRNPU,
CCR5, TEX22, CEP128, GPR137B, MTF1, FTH1, FDX1, ADK, SERTAD2, FOXC1, ADGRG1, MTRES1, PLAAT2, TRPM7, YAP1, PPIE, WDR48, TRAV36DV7, RASAL3, FMN1, RAB4B, CTNNBIP1, GNB4, NCDN, GNG5,
MMS22L, POLL, RNF44, NOTO, USO1, DNAH6, XCR1, RGL1, CDK11B, ZNF503, AP3M2, ACADL, CDK6, COL8A1, GDF9, ITPKB, RPRD2, LRP11, MBOAT2, POLB, SELENBP1, DSCAML1, HNRNPA1, NUDT2, DAGLB,
RAB20, CAMP, CRLS1, RASD1, ZNF557, NDUFS7, RPL39, STOML1, ENTREP1, NSUN6, ZNF530, KMT2C, PCBD1, SMCR8, TSPAN7, NRROS, KCNN3, ASH2L, MMACHC, PTP4A2, ARPC2, DNAJA1, LRATD1, PDGFRB, APMAP,
ZNF808, XRCC4, THOC2, BATF2, TMEM239, ABHD17B, CYB5D2, CHST7, KDM4D, FEZ1, PLEKHM3, SEPTIN7, GMPR, SIK2, PGAP2, EMG1, ZBP1, THUMPD2, PLPP6, LCN8, MSH3, ILDR1, UGDH, FHL1, TEDC1,
ZNF462, TET1, P2RY6, CCL20, PIGB, NKAPD1, TTLL4, LYRM4, BSG, OAS3, DLX6, OSBPL7, AIFM1, PRR13, GPR19, EVPL, LRRC75A, PURA, HMGCL, MPHOSPH8, TPD52L2, KIAA0319L, TTC1, ESPNL, ARF4,
TSPAN16, CLMP, MECR, KLC2, SPTY2D1, PFKFB2, NDST3, NIBAN3, PDK1, SAT2, NRN1, ASPM, CHGB, OSGIN1, MRPS23, TP53RK, RPN1, PLEKHA5, NSA2, UBAC1, IRAK1BP1, SUCNR1, PAK4, PLEKHM2, RPL12,
MRPS28, G0S2, TMEM102, RNF139, PON2, VMA22, CLSTN2, GPM6B, JUND, ATP5F1A, HMOX1, WASF2, PRPSAP1, MERTK, MAP1A, GPR108, NCKAP1L, DHODH, ZNF497, HDHD2, ZHX2, SDC1, SETX, ICAM1, OTOP2,
RFTN2, FNDC5, TCEA1, PPM1K, OGFR, PSD2, IFT140, VWA2, BAZ2B, ADPRS, EIF4G3, MICU1, BRF1, FAM149B1, DOCK4, DEDD2, ZNF772, DAP, OTUD5, STRIP1, TFCP2, KCNH1, ZKSCAN7, TMEM186, MLXIPL,
RETSAT, ZBTB24, JMJD8, RASGRP2, PCDHB4, RNF7, ABHD14B, HELB, RNF141, LONP1, STAM2, PDLIM1, DTNBP1, SLC7A11, SKP2, CAPZA2, COPRS, LZTS1, DNM2, SEMA5A, SLC35F5, KIFC2, HNRNPUL2-BSCL2, CERT1, C1RL,
DPP7, ING3, NUDT14, MED22, IL22RA1, FAM199X, SMURF2, PHPT1, PEX3, WWP2, LEPROTL1, CLIP4, LAMC3, HDAC1, CEACAM8, ENDOG, MRPL2, TICAM2, HOXA13, HOXA4, HTD2, STARD3NL, HR, TEX54, CHCHD1,
DPY19L3, RAP2B, DAAM2, COL5A1, FGD4, AFTPH, HYKK, XYLT1, D2HGDH, HIPK1, LRRC4, MBLAC1, TRMT10B, ZNF639, CCNYL1, NDUFS8, YIF1A, MROH2A, CNOT2, SRPK1, RPL36A, TRPV3, ZBTB20, AGK, AGO3,
IL1RAP, PEBP1, POFUT2, PKP4, ZNF25, NOLC1, CST9, GDPD3, INF2, LPAR4, ZNF142, ACLY, ARRB2, TNFSF18, KATNIP, CELF4, MYO10, RAB13, APOBEC3C, HECTD4, INSM2, B4GALNT3, HERC6, BNIP5, PGM1,
GON4L, SEMA3F, RALGPS1, MLLT1, BTRC, ZNF235, MRPS11, RUSC2, SLC35E1, LAMB3, FAAP100, MPV17L2, LRRC75B, GTF2F2, ID1, TRAV26-2, SUSD4, TXNL1, CFL2, MPDU1, USP33, VAC14, IL1RN, ATP2C1, MYO15A,
RPA1, PRKAA2, ADH7, SCGN, DSCR4, DHH, GZMB, TMOD1, ZC4H2, S100A14, NEDD1, SGF29, MIS18BP1, TTC7B, NUGGC, GPR63, MTUS1, GALT, TMEM165, PSAT1, SHROOM1, SOX30, PGK2, UGP2, NACA2,
LRRC38, SETD7, DNAH5, SMIM12, ZNF266, NADK2, ALS2, LIN54, PANK3, RPP38, GLDN, ITPKA, RSBN1L, KCTD2, FBRSL1, BGLAP, FGF2, BARHL1, TMEM127, ATG4A, PRR5-ARHGAP8, GHITM, TRIM25, SLIT2, GLYR1,
RNF115, CDH13, PPP2R2C, ASXL3, ZNF580, SDR39U1, IGF2, ALDOC, MBOAT1, TMX2, STIMATE, TLCD1, SLC35D3, CEP164, NUMBL, HNRNPL, TMEM8B, EXD3, CHM, NFKB1, QTMAN, C5orf24, ZNF708, XRCC3, GRIK4,
GCAT, LYST, RANBP9, SACK1D, NFS1, CCAR2, ERGIC3, BAZ2A, WASF1, HIBADH, CDKN2AIP, GXYLT2, FAM78A, ATG4C, GLI3, IRX3, NHLRC4, BORCS6, PABPC4L, MBL2, ZNF268, SREK1IP1, NIN, MAP4K2, NDUFB3,
PPP2R5C, CLYBL, ZNF70, NT5C3B, DYNC2LI1, APOBEC3B, DEPDC4, H2BC17, LIPT2, NUP62, ELAPOR2, MYRF, GPN2, ZFAND6, ZNF160, PLEC, NDST1, STX5, ME3, NCOA7, TRIM71, HDX, TPTE, NEDD9, PCK2,
SLC26A2, FBP1, URGCP-MRPS24, TTLL1, ZNF222, H3C15, AMIGO2, PRELID1, SAMD15, CCSER2, MSN, ACTR2, KCNF1, SCUBE1, MTPN, PEG10, FKBP1B, B4GALT5, TTLL7, CIROP, NPAS3, PCDHGA10, MCM2, GFAP, HOXA10,
CEP95, BUD31, GTF2I, MC5R, CAMSAP3, CYLD, ZFP1, YIPF2, RYK, POLN, CHMP1B, TBC1D10A, FSD2, KCNJ10, APOC2, CUX1, KMT5B, RTP4, PIGF, STPG1, CMSS1, WFS1, DCAKD, UBALD1, UBE2Z,
MRPL42, PDE7B, SLC24A1, UBTF, SPRY1, TMEM163, REPS2, H1-4, SNX4, IGKJ1, KIF15, GADD45GIP1, DR1, HPSE, GAS2L2, ZNF543, TMEM181, FGD6, RB1, EPHB4, MRPS35, CELF2, CRYL1, PLPPR2, ZNF502,
FBXL4, CHAC2, ZNF687, PITHD1, CPLANE1, PRXL2A, ZNFX1, IL15RA, CARD9, ANKRD11, CLNK, HNRNPA0, PCNX4, CCDC150, RFX7, EMC3, GRID1, GLOD5, MAF1, TOR1AIP2, CNRIP1, HAUS8, KIAA1217, MTIF2, BICDL2,
RPL27A, ATAD1, ZWILCH, SDCBP2, DKKL1, ACTB, MAPK11, MAP4K5, ATG5, GJA1, FGF11, PRORP, DIS3, LRGUK, MGAT2, SCML1, RABL6, TNKS2, IFT46, USP53, DEAF1, HSBP1L1, RIPK4, FN1, CD1B,
AGRN, CYP4F11, NR2F1, ABCB11, EHBP1L1, FBXO21, PAN3, EBLN2, SLC1A5, DHX57, M6PR, COL4A4, BICD1, LEMD1, ZNF813, LY86, FEZ2, PIK3AP1, ODR4, TPGS1, PHLDB3, SASS6, FGFRL1, ZBTB14, CELA2A,
PRSS48, AFF4, CASP10, ROMO1, CHST3, IKBIP, SH2D2A, RO60, LTBP1, KDM4A, USP2, SEC23IP, NPPB, RFLNB, SMARCA1, SRGN, GRB7, TIMP2, MRPS10, IDUA, PTPDC1, ATP6V1C1, PTGER2, SPHK2, CENPO,
WLS, COPG2, RFX3, EEF1AKMT3, CCN4, IQCH, TRAJ7, TMC5, ARHGAP24, KCNS2, PPP6C, NCOA4, NSDHL, CCDC121, SCFD1, PBXIP1, CAPN12, ADGRL3, LAMP2, TRERF1, WNT2, ZNF33A, SLC47A2, AP2S1, ADRA1A,
SLC35F4, RNF214, NAP1L1, PDZRN3, DHRS13, ATIC, ACAA2, CDKL4, PLA2R1, SF3B5, OR2M5, DGLUCY, FSD1L, SLAIN2, ZNF816, DOK7, ZC3H12D, TRIM34, DECR1, UBE2G2, POGLUT1, SH3KBP1, ATP5PF, ZNF598, YIPF6,
TRNT1, TENM3, KATNBL1, TSPAN33, SDHAF3, VASH1, SLC25A12, CENATAC, MAP1S, TRAJ1, PML, CER1, SNX7, ARHGAP45, FLNB, PRPF18, BMPER, PIK3IP1, PLEK, TOR1B, TUBB4A, NRGN, IL10RB, TMC6, KIAA0930,
DOCK6, C15orf40, PTOV1, CCDC175, ZNF121, DIO3, YWHAQ, AMIGO1, IPO7, SURF1, GIMAP1, ABCD4, LRRC47, SARS1, TMEM238, KRTAP12-3, SLX4IP, TESPA1, TMEM265, PKIA, C2CD4C, SUCO, STARD8, STK40, EIF2D,
HARS2, ZNF320, XIAP, USHBP1, PPY, DBT, ENTR1, GLE1, IGLV7-46, RRAGD, C9orf40, QRSL1, TONSL, STAT2, CHRM1, CORO1C, ZNF844, PLBD2, NDC80, THAP3, BRCC3, TRAJ61, SH3BGRL2, FLT3LG, GALNT15,
TAFA3, PM20D2, RBM4B, TNS1, PCNT, IQGAP1, TASL, ZNF292, RAD23B, PET117, SEPTIN2, ATXN10, IGFN1, GEMIN2, NSD2, DIPK2A, WASHC5, GPRIN3, INPP5A, SCRN2, XYLB, PLCD1, TRAJ38, PRKAR1B, ABCF2,
PLP2, SIGIRR, SNAP23, SIGLEC6, KDM6B, ACBD3, GOSR2, PELI2, PCDHB6, KTN1, BSDC1, MIOS, MSRB3, ISX, USP49, HOXD12, GH2, PLEKHH2, CKMT2, SLC35D4, BRCA2, POLR2J3, SPOP, VANGL1, HHEX,
CRADD, ZNF391, H2BC12, TIMP4, APP, N4BP2L2, ZNF615, IL1A, PCDH9, CBY2, SIRPG, MYCN, ABRAXAS2, PPM1F, CHURC1, WDFY3, RPUSD4, IL6R, ACADSB, TXNDC16, CASTOR3P, STAT4, TSPAN2, ELN, FITM2,
RNF38, TTC21B, AHCYL1, BCAP29, MEGF8, ATP8A1, GOPC, ATP2A3, RDH11, ADAR, CIPC, SIX6, UBE2E1, CXXC4, R3HCC1L, MCUB, EIF2AK3, ZNF618, CSNK2A2, CEP78, CLPSL2, FOXN2, HMBOX1, ADO, BABAM1,
KCNC4, POPDC3, TMEM63A, B4GALNT2, CRYBG3, ABHD2, GNPNAT1, CRAT, AFG2A, PHYHIPL, VSIG10, LMF2, HOMEZ, SUDS3, MCMBP, STAP1, GRN, SYVN1, IDH2, MCRS1, RBMX2, RAPGEFL1, PTGER3, SUMO1, NT5C2,
APBB2, COL6A2, PLAU, PSMB5, SFTPA1, KIF2C, TLN2, SBF1, MIGA1, GPR107, TSLIG3C, NT5DC1, FBRS, ANAPC10, DISC1, DYNC1LI2, MYOM3, EPS15, CABLES2, PAWR, DNM3, GPR101, ZFPM2, NDUFS5, MRPL46,
ZNF345, ZNF512B, NUP58, PLAA, MS4A7, POLD1, GPC1, GPC6, ADPGK, ARHGEF18, VWA1, AKAP8L, CTRB1, ZC3H11D, SCAMP5, ZNF555, ZNF148, PAPPA, MYH9, DCPS, CCDC106, LRSAM1, COL4A1, DFFB, TFAP2C,
SLC25A48, UBE2J2, BLNK, GNA14, TRIM38, ETFB, FHOD3, TRIM65, ATP6AP1L, MDH1B, JMJD7, PAIP2, PRPS2, MRPS24, SLC45A3, MTHFD1, BCL7B, TFG, RBX1, OPRL1, CERS5, MAD2L1BP, NFE2, DAZAP1, CDNF,
TSLIG2, UBE2Q1, C8orf82, SEC23B, F11R, CFAP20, MICOS10-NBL1, CCBE1, GPR17, MSANTD4, CDC25A, RPS6, PDZD2, ITGA7, PPFIA2, ANKRD54, UQCC6, GPHA2, HORMAD2, KCTD11, PDE6A, RAC2, ASXL1, MN1, TOMM34,
TMEM69, GFOD2, KLHL4, SLC34A3, ANKDD1A, TACR1, REST, SERPING1, TPGS2, UQCC2, SRGAP1, TUBGCP3, CPEB3, NOP56, UVRAG, METTL21A, DALRD3, PHYHIP, GTF2IRD1, SSNA1, SMAD7, ZNF578, FAM53A, RBM24, IGF1,
ZNF740, AMPD1, PSMB10, CCDC66, PRR9, HSPA9, FBXW8, GTF2F1, CPLANE2, UNKL, KIF3A, EIF5A2, ISCU, WNT9A, TPCN2, PTH2R, ARTN, AGMO, POLR1B, MYBPH, TMTC3, RTP3, NIT2, MAML1, AP2A1,
FOSL1, RBM47, SP1, DDOST, ZNF512, BRAP, SLC2A3, FUT1, TSC2, CUZD1, ABCA2, EEF1AKMT1, PDCD4, PCYT2, ZMYND10, MT1E, SCAMP1, CEP70, ISOC1, ADM, EPHA1, RPS20, FTCDNL1, SPMIP5, ZDHHC4,
SYCE3, SLC43A3, PARM1, DVL1, NAT1, ZNF718, ZNF556, EML2, TESC, LZTS3, CNOT6L, TTC7A, WDR35, S1PR1, POLR1G, H2BC15, DOCK9, ZNF226, RIOK1, FBXW7, SRP68, GUCY1B1, PM20D1, C1orf174, SAXO6,
GBP1, MZT1, RRBP1, RAN, SPATS2, S100A8, FYRD1, PPM1G, LRCOL1, TPMT, PRUNE2, TCTN2, ATP2B1, CEP83, TYK2, NDUFC1, NET1, KYAT3, DYNC2H1, PSMD13, KIFBP, ISG20L2, BAD, NUDCD2, LONP2,
SLC41A2, RAB21, ART4, NOVA1, SUPT7L, SMARCA4, CBFB, P2RX5, SSC4D, FANCI, ARMCX6, SSBP3, COL6A3, RAB8A, GNA13, HARBI1, PPP2CA, GAS7, MRPL19, OSM, PLXNB1, HTT, MFSD12, PIWIL2, CAMK2D,
FNDC1, TBC1D10B, P4HTM, TICAM1, WAC, TBCEL, E4F1, COPS2, TIMM21, MS4A14, SRRM3, FBXO47, NDUFA8, PRKACA, RGS10, SLC28A1, KLK8, ADAMTS14, PSMD1, STXBP2, AEBP1, ERLEC1, ARL5B, TMEM45B, RUBCN,
F10, ELL, KCTD16, LMNB1, GNAL, NECAB2, PPP1R14D, DNAJC5, TAF1, NXPH2, ZDHHC11, ASL, SLC39A10, PCDH17, IL4R, IGLV3-16, UPK3A, SMIM5, PRDM1, TOX4, SBNO1, OGDHL, CTDSP1, BBC3, TIGD3,
SREBF2, CXCR4, ZNF395, TMEM82, BCORL1, TP63, KIZ, SLC35C1, KCTD6, TBC1D20, RNF186, CDR2L, ZNF669, NDUFAF8, CBLN3, TMEM164, SLAMF7, AMFR, CHAF1A, CCDC9B, PRR15, CNIH1, SLC35A5, FAS, TEX15,
VPS8, MFSD1, ADCY3, TBC1D21, BAHCC1, B3GALT2, ZFTRAF1, TRMT2A, CLPX, ZNF624, FLRT3, LCE1E, GTF3C4, NUP160, APOOL, PTPMT1, MMP19, HEATR5B

Transcription factor: MED1 (mediator complex subunit 1)
